GO term: endocytic iron import into cell
Species: Canis lupus familiaris
Database: Gene Ontology annotations
Description: Uptake of iron into a cell via binding to an extracellular receptor, which is internalized by endocytosis.
Identifier: GO:0140298
Synonyms: iron import into cell by endocytosis
Parent terms: is a receptor-mediated endocytosis; is a iron import into cell
Aspect: biological process
Evidence codes: IBA biological aspect of ancestor; IEA electronic annotation

Genes annotated directly (2):
- TFR2 (transferrin receptor 2): involved in, IBA; IEA
- TFRC (transferrin receptor): involved in, IBA
